Plasma Membrane Organization (GO:0007009)
Homo sapiens, Enrichr library GO Biological Process 2026

Set type: genes annotated to a Gene Ontology biological process
Resource: http://www.geneontology.org/

Genes (74):
A4GALT, ABCA7, ABCD1, ABCD2, ANK2, ANK3, ANO5, ANO6, ARL8B, BIN1, BIN2, BIN3, CAV3, CAVIN2, CHMP1A, CHMP1B, CHMP2A, CHMP2B, CHMP3, CHMP4A, CHMP4B, CHMP4C, CHMP5, CHMP6, CHMP7,
CLN3, COL5A1, COLEC12, CR1, CXCR4, DEGS1, DMKN, EHD2, EPB41L3, FA2H, FER1L5, FLOT1, FNBP1L, MICALL1, MYH9, MYOF, NHERF1, OSBPL2, P2RX7, PACSIN1, PACSIN2, PACSIN3, PLSCR1, PLSCR2, PLSCR3,
PLSCR4, PLSCR5, RAB3A, SERINC2, SERINC3, SERINC5, SERP1, SMPD1, SNX18, SNX33, SNX9, SPTBN1, STX2, STX4, SYT11, SYT7, SYTL4, TLCD1, TLCD2, TRIM72, UGCG, VPS4A, VPS4B, WHAMM
